Gene set: Oral_mucosa (part 2 of 4)
Species: Homo sapiens
Database: Enrichr library Jensen TISSUES
Set type: genes or proteins expressed in a tissue or cell type
Resource: http://tissues.jensenlab.org/

Genes, continued:
EFNA1, EFNA4, EFNA5, EFNB1, EFNB2, EFR3A, EFR3B, EFS, EFTUD2, EGFL7, EGFR, EGLN1, EGLN3, EGR1, EGR3, EHBP1, EHBP1L1, EHD1, EHD2, EHD3, EHD4, EHF, EHHADH, EI24, EID2,
EID2B, EIF1AD, EIF1AX, EIF1AY, EIF2A, EIF2AK1, EIF2AK2, EIF2AK3, EIF2B1, EIF2B2, EIF2B3, EIF2B4, EIF2B5, EIF2D, EIF2S1, EIF2S2, EIF2S3, EIF3A, EIF3B, EIF3C, EIF3CL, EIF3D, EIF3E, EIF3F, EIF3G,
EIF3H, EIF3I, EIF3J, EIF3K, EIF3L, EIF4A1, EIF4A2, EIF4A3, EIF4B, EIF4E, EIF4EBP1, EIF4EBP2, EIF4EBP3, EIF4ENIF1, EIF4G1, EIF4G2, EIF4G3, EIF4H, EIF5, EIF5A, EIF5A2, EIF5B, EIF6, EIPR1, ELAC2,
ELAPOR1, ELAVL1, ELF1, ELF2, ELF3, ELF4, ELK1, ELK3, ELK4, ELL, ELL2, ELL3, ELMO2, ELMOD1, ELMOD3, ELOA, ELOA2, ELOA3BP, ELOA3P, ELOF1, ELOVL1, ELOVL2, ELOVL5, ELOVL6, ELP2,
ELP3, ELP4, ELP5, ELSPBP1, EMC1, EMC2, EMC3, EMC8, EMCN, EMD, EME1, EME2, EMID1, EMILIN2, EMILIN3, EML2, EML4, EML5, EMSY, EMX1, EN1, EN2, ENAH, ENC1, ENDOD1,
ENDOG, ENDOU, ENHO, ENO1, ENO2, ENO3, ENO4, ENOPH1, ENOX1, ENPP2, ENSA, ENTHD1, ENTPD1, ENTPD2, ENTPD5, ENTPD6, ENTPD8, ENTR1, ENTREP1, ENTREP2, ENTREP3, ENY2, EOGT, EP300, EP400,
EPAS1, EPB41L1, EPB41L2, EPB41L4A, EPB41L4B, EPC2, EPCIP, EPG5, EPHA1, EPHA10, EPHA2, EPHA3, EPHA4, EPHA6, EPHA7, EPHA8, EPHB2, EPHB3, EPHB4, EPHX2, EPHX3, EPM2A, EPN1, EPN3, EPO,
EPOP, EPRS1, EPS15, EPS15L1, EPS8, EPS8L1, EPS8L2, EPS8L3, EPSTI1, EPYC, ERAL1, ERAP1, ERAP2, ERBB2, ERBB3, ERBB4, ERC1, ERC2, ERCC1, ERCC2, ERCC3, ERCC4, ERCC5, ERCC6L, ERG,
ERGIC1, ERGIC3, ERH, ERI1, ERI2, ERI3, ERICH4, ERICH5, ERICH6B, ERLEC1, ERLIN1, ERLIN2, ERMAP, ERMP1, ERN1, ERO1A, ERO1B, ERP29, ERP44, ERRFI1, ERVFRD-1, ESAM, ESCO1, ESF1, ESPL1,
ESPNL, ESR2, ESRP1, ESRP2, ESS2, ESYT1, ETAA1, ETF1, ETFA, ETFB, ETFBKMT, ETFDH, ETFRF1, ETHE1, ETNK1, ETNK2, ETV3, ETV4, ETV5, ETV6, EVA1B, EVA1C, EVC, EVC2, EVI5,
EVI5L, EVL, EVPL, EVX2, EWSR1, EXD1, EXD2, EXD3, EXOC2, EXOC3-AS1, EXOC3L1, EXOC3L2, EXOC3L4, EXOC4, EXOC5, EXOC6, EXOC6B, EXOC7, EXOC8, EXOG, EXOSC1, EXOSC10, EXOSC2, EXOSC3, EXOSC4,
EXOSC7, EXOSC8, EXOSC9, EXT1, EXTL1, EXTL2, EXTL3, EYA2, EYA4, EZH2, EZR, F11R, F2, F2R, F2Z313, F3, F5H2M6, F5H5A5, F5H7K9, F5H898, F8, F8A2, F8WER4, FAABTP, FAAH,
FAAP100, FAAP20, FAAP24, FABP12, FABP5, FABP7, FADS1, FADS2, FADS3, FADS6, FAF1, FAHD1, FAHD2A, FAHD2B, FAIM, FAM110B, FAM110C, FAM110D, FAM111A, FAM111B, FAM114A2, FAM117A, FAM117B, FAM120A, FAM120AOS,
FAM120B, FAM120C, FAM131A, FAM135A, FAM135B, FAM13A, FAM13C, FAM149A, FAM149B1, FAM151B, FAM153A, FAM153B, FAM153CP, FAM156A, FAM161B, FAM162A, FAM167A, FAM167A-AS1, FAM167B, FAM169BP, FAM170A, FAM171A1, FAM171A2, FAM171B, FAM174A,
FAM174C, FAM180A, FAM180B, FAM182B, FAM184B, FAM185A, FAM186A, FAM186B, FAM187B, FAM193A, FAM193B, FAM194C, FAM199X, FAM204A, FAM209A, FAM20A, FAM20B, FAM216A, FAM216B, FAM217A, FAM217B, FAM219B, FAM21D, FAM221A, FAM221B,
FAM222A, FAM222B, FAM227A, FAM227B, FAM229B, FAM234B, FAM241B, FAM24A, FAM24B, FAM25G, FAM27B, FAM27C, FAM27D1, FAM32A, FAM3A, FAM3B, FAM3C, FAM47B, FAM47E, FAM50A, FAM53A, FAM53B, FAM53C, FAM76A, FAM78A,
FAM78B, FAM86B1, FAM86B2, FAM89A, FAM89B, FAM91A1, FAM9A, FAM9B, FANCC, FANCD2, FANCE, FANCG, FANCI, FANCL, FANK1, FAR1, FAR2, FARP2, FARS2, FARSA, FARSB, FASN, FASTK, FASTKD1, FASTKD3,
FASTKD4, FASTKD5, FAT1, FAT2, FAT3, FAT4, FAU, FAXC, FBF1, FBH1, FBLN1, FBLN7, FBN3, FBP1, FBP2, FBRS, FBRSL1, FBXL14, FBXL16, FBXL20, FBXL22, FBXL4, FBXL8, FBXL9P, FBXO27,
FBXO31, FBXO33, FBXO42, FBXO43, FBXO44, FBXO46, FBXO48, FBXO5, FBXO6, FBXO7, FBXW10, FBXW10B, FBXW5, FBXW7, FBXW8, FCF1, FCGR2B, FCGR3A, FCHO1, FCHO2, FCHSD1, FCMR, FCRL2, FCRL3, FCRL5,
FCRLB, FCSK, FDFT1, FDPS, FDX1, FDXR, FECH, FEM1B, FEM1C, FEN1, FER, FERMT1, FERMT2, FERRY3, FES, FEZ1, FEZ2, FFAR2, FFAR3, FFAR4, FGB, FGD3, FGD4, FGD5, FGF1,
FGF10, FGF3, FGF5, FGF7, FGFBP1, FGFR1, FGFR1OP2, FGFR2, FGFR3, FGFR4, FGFRL1, FGG, FGGY, FGL1, FH, FHAD1, FHDC1, FHIP1A, FHIP2A, FHIP2B, FHIT, FHL1, FHL2, FHL3, FHL5,
FIBCD1, FICD, FIG4, FIGN, FIGNL1, FILIP1L, FIMP1, FIP1L1, FIRRM, FIS1, FITM1, FJX1, FKBP10, FKBP14, FKBP15, FKBP3, FKBP4, FKBP5, FKBP8, FKBP9, FKSG49, FLACC1, FLAD1, FLCN, FLG,
FLII, FLNA, FLNB, FLOT2, FLRT1, FLRT3, FLT1, FLT3, FLT3LG, FLVCR1, FLVCR2, FLYWCH1, FLYWCH2, FMC1, FMN2, FMNL1, FMNL2, FMNL3, FMO1, FMO2, FMO3, FMO4, FMR1, FMR1NB, FN1,
FN3KRP, FNBP4, FNDC1, FNDC11, FNDC3A, FNDC4, FNDC5, FNDC7, FNDC9, FNIP1, FNIP2, FNTA, FOS, FOSB, FOSL1, FOSL2, FOXA1, FOXA3, FOXC1, FOXD3, FOXD4, FOXD4L1, FOXD4L3, FOXD4L4, FOXD4L5,
FOXD4L6, FOXJ2, FOXK2, FOXM1, FOXN1, FOXN3, FOXO1, FOXO3, FOXP1, FOXP2, FOXP4, FOXQ1, FOXRED1, FOXRED2, FPR1, FRAS1, FRAT1, FRAT2, FREM2, FRG2, FRG2B, FRG2C, FRMD1, FRMD3, FRMD4B,
FRMD5, FRMD6, FRMD8, FRMPD1, FRMPD2, FRMPD4, FRS3, FRYL, FSAF1, FSCB, FSCN1, FSD1L, FSD2, FSIP1, FSIP2, FST, FSTL3, FSTL4, FSTL5, FTCD, FTH1, FTL, FTMT, FTO, FTSJ1,
FTSJ3, FUBP1, FUBP3, FUCA1, FUCA2, FUNDC2, FUOM, FUS, FUT2, FUT3, FUT5, FUT6, FUT8, FUZ, FXN, FXR1, FXR2, FXYD2, FXYD3, FXYD4, FXYD5, FYB2, FYCO1, FYN, FZD1,
FZD10, FZD3, FZD4, FZD6, G0S2, G2E3, G3BP1, G3BP2, G5E958, G6PC1, G6PD, GAA, GAB2, GAB3, GAB4, GABBR2, GABPA, GABPB1, GABPB2, GABRA2, GABRA4, GABRA6, GABRB1, GABRB2, GABRE,
GABRG3, GABRP, GABRQ, GABRR2, GAD2, GADD45B, GADD45GIP1, GADL1, GAL, GAL3ST4, GALC, GALE, GALK1, GALK2, GALNS, GALNT10, GALNT11, GALNT15, GALNT16, GALNT18, GALNT2, GALNT3, GALNT5, GALNT6, GALNT7,
GALNT8, GALP, GALT, GANC, GAPDH, GAPT, GAPVD1, GAR1, GAREM1, GARIN1B, GARIN2, GARIN3, GARIN4, GARIN5B, GARIN6, GARNL3, GARRE1, GARS1, GART, GAS2L2, GAS6, GAS8-AS1, GASK1A, GATA1, GATA2,
GATA3, GATA4, GATA6, GATAD1, GATAD2A, GATAD2B, GATC, GATD1, GBA1, GBA2, GBE1, GBGT1, GBP1, GBP2, GBP3, GBP4, GBP5, GBP6, GBP7, GC, GCAT, GCC1, GCDH, GCG, GCH1,
GCK, GCKR, GCLC, GCLM, GCN1, GCNT1, GCNT2, GCNT4, GCNT7, GCSAML, GDA, GDAP1, GDAP2, GDF10, GDF2, GDF3, GDF5, GDI1, GDI2, GDNF, GDPD3, GEM, GEMIN2, GEMIN5, GEMIN8,
GEN1, GET1, GET3, GET4, GFER, GFI1, GFM1, GFM2, GFOD1, GFOD2, GFPT2, GFRA2, GFRA3, GGA1, GGA2, GGA3, GGCT, GGCX, GGH, GGN, GGT5, GGT6, GHDC, GHITM, GID4,
GID8, GIGYF1, GIGYF2, GIMAP1, GIMAP5, GIMAP6, GIMAP7, GIMAP8, GIN1, GINS1, GINS2, GINS3, GINS4, GIP, GIPC1, GIPC2, GIPC3, GIPR, GIT1, GIT2, GJA1, GJA10, GJA5, GJA9, GJB1,
GJB2, GJB5, GJC3, GJD2, GKAP1, GLB1, GLCCI1, GLDC, GLDN, GLE1, GLG1, GLI2, GLIPR1L2, GLIPR2, GLIS1, GLIS3, GLMN, GLO1, GLOD4, GLOD5, GLP2R, GLRB, GLRX, GLRX2, GLRX3,
GLRX5, GLS2, GLT1D1, GLT6D1, GLT8D1, GLT8D2, GLTP, GLUD1, GLUD2, GLUL, GLYATL2, GLYATL3, GLYCTK, GLYR1, GM2A, GMCL1, GMDS, GMEB1, GMEB2, GMIP, GMNC, GMNN, GMPPA, GNA12, GNA13,
GNAI1, GNAI2, GNAL, GNAS, GNAT2, GNB1L, GNB4, GNB5, GNE, GNG2, GNG5, GNG5B, GNL2, GNL3, GNL3L, GNMT, GNPDA1, GNPDA2, GNPTAB, GNPTG, GNRH1, GNS, GOLGA1, GOLGA2, GOLGA3,
GOLGA4, GOLGA5, GOLGA6L1, GOLGA6L6, GOLGA7, GOLGA7B, GOLGA8N, GOLGA8O, GOLGA8Q, GOLGA8R, GOLGB1, GOLIM4, GOLM1, GOLM2, GOLPH3, GOLPH3L, GON7, GOPC, GORAB, GORASP1, GORASP2, GOSR1, GOSR2, GOT1L1, GOT2,
GP6, GPALPP1, GPAT3, GPAT4, GPATCH1, GPATCH11, GPATCH2, GPATCH2L, GPATCH3, GPATCH4, GPATCH8, GPBP1, GPBP1L1, GPC1, GPC2, GPC3, GPC5, GPC6, GPCPD1, GPD1, GPD2, GPHN, GPI, GPKOW, GPLD1,
GPM6B, GPN3, GPR107, GPR108, GPR132, GPR135, GPR137B, GPR139, GPR150, GPR152, GPR153, GPR155, GPR157, GPR158, GPR15LG, GPR161, GPR171, GPR173, GPR174, GPR176, GPR179, GPR183, GPR19, GPR21, GPR22,
GPR27, GPR3, GPR31, GPR32, GPR34, GPR4, GPR45, GPR63, GPR78, GPR83, GPR88, GPRASP1, GPRC5A, GPRIN1, GPRIN2, GPRIN3, GPSM1, GPSM2, GPT, GPT2, GPX1, GPX3, GPX4, GRAMD1B, GRAMD2A,
GRAMD2B, GRAMD4, GRAP, GRAP2, GRAPL, GRB10, GRB14, GRB2, GRB7, GREB1, GREB1L, GREM2, GRHL1, GRHL2, GRIA2, GRIA3, GRID2IP, GRIK1, GRIK2, GRIK3, GRIN1, GRIN2C, GRIN2D, GRINA, GRIPAP1,
GRK2, GRK3, GRK7, GRM1, GRM4, GRM5, GRM8, GRN, GRP, GRPEL1, GRPEL2, GRSF1, GRTP1, GRWD1, GRXCR1, GSC2, GSDMB, GSDMC, GSDME, GSG1L, GSG1L2, GSK3A, GSK3B, GSKIP, GSN,
GSPT1, GSR, GSS, GSTCD, GSTK1, GSTM1, GSTM2, GSTM3, GSTM4, GSTM5, GSTO2, GSTP1, GSTZ1, GSX1, GTF2A1, GTF2B, GTF2E1, GTF2E2, GTF2F1, GTF2F2, GTF2H1, GTF2H3, GTF2I, GTF2IRD1, GTF3A,
GTF3C1, GTF3C6, GTPBP1, GTPBP10, GTPBP2, GTPBP3, GTPBP4, GTPBP8, GTSF1, GUCY1A1, GUCY1A2, GUCY1B1, GUCY2C, GUCY2F, GUF1, GUK1, GULP1, GUSB, GYG2, GYPA, GYPC, GYS1, GZMA, H0Y6H1, H0Y6Q5,
H1-0, H1-1, H1-10, H1-2, H1-3, H1-4, H1-5, H1-8, H2AC1, H2AC12, H2AC14, H2AC17, H2AC19, H2AC20, H2AC21, H2AC25, H2AC6, H2AC7, H2AC8, H2AP, H2AX, H2AZ1, H2AZ2, H2BC1, H2BC11,
H2BC12, H2BC13, H2BC14, H2BC15, H2BC17, H2BC18, H2BC21, H2BC26, H2BC3, H2BC5, H2BC7, H2BC9, H2BW1, H2BW2, H3-3A, H3-4, H3-5, H3BQZ7, H3C10, H3C15, H4C13, H4C7, H6PD, H7BYR5, H7C2C1,
HACD1, HACD2, HACL1, HADH, HADHA, HADHB, HAGH, HAL, HAND2, HAP1, HAPLN3, HARBI1, HARS1, HARS2, HAS1, HASPIN, HAT1, HAUS1, HAUS2, HAUS3, HAUS5, HAUS6, HAUS8, HBA1, HBP1,
HBS1L, HCCS, HCFC1R1, HCN3, HCRT, HDAC1, HDAC10, HDAC2, HDAC3, HDAC4, HDAC5, HDAC6, HDAC8, HDAC9, HDC, HDDC2, HDDC3, HDGF, HDGFL2, HDHD2, HDHD5, HDIP1, HDLBP, HDX, HEATR1,
HEATR4, HEATR5B, HEATR6, HEATR9, HEBP1, HECA, HECTD1, HECTD2, HECTD3, HECTD4, HECW1, HELLS, HELQ, HELT, HELZ, HEMGN, HEMK1, HEMK2, HENMT1, HEPACAM2, HERC1, HERC2, HERC3, HERC6, HERPUD1,
HESX1, HEXD, HEXIM1, HEXIM2, HEY2, HFE, HFM1, HGF, HGH1, HGS, HGSNAT, HHEX, HHIP, HHIPL1, HIBADH, HIBCH, HIF1A, HIF1AN, HIF3A, HIGD2A, HIGD2B, HIKESHI, HILPDA, HINT1, HINT2,
HINT3, HIP1, HIP1R, HIPK1, HIPK2, HIPK3, HIRIP3, HIVEP1, HIVEP2, HIVEP3, HJURP, HJV, HK1, HK3, HKDC1, HLCS, HLX, HMCES, HMG20A, HMGA2, HMGB1, HMGB2, HMGCLL1, HMGCR, HMGCS1,
HMGCS2, HMGN1, HMGN2, HMGN3, HMGN5, HMGXB3, HMMR, HMOX2, HMX2, HNF4A, HNF4G, HNMT, HNRNPA2B1, HNRNPA3, HNRNPAB, HNRNPC, HNRNPD, HNRNPDL, HNRNPF, HNRNPH1, HNRNPK, HNRNPL, HNRNPLL, HNRNPM, HNRNPR,
HNRNPU, HNRNPUL1, HNRNPUL2, HOATZ, HOGA1, HOMER2, HOMEZ, HOOK2, HOOK3, HOPX, HORMAD1, HOXA1, HOXA3, HOXA4, HOXA5, HOXA6, HOXA9, HOXB1, HOXB3, HOXB6, HOXB9, HOXC10, HOXC11, HOXC5, HOXC8,
HOXD12, HP1BP3, HPD, HPDL, HPGD, HPGDS, HPN, HPRT1, HPS3, HPS4, HPSE, HRAS, HRG, HRK, HRNR, HROB, HS1BP3, HS2ST1, HS6ST3, HSBP1, HSBP1L1, HSCB, HSD11B2, HSD17B10, HSD17B12,
HSD17B4, HSD17B6, HSD17B7, HSD3B1, HSD3B2, HSDL2, HSDL2-AS1, HSF1, HSFX2, HSH2D, HSP90AB1, HSP90B1, HSPA12B, HSPA13, HSPA14, HSPA2, HSPA4, HSPA5, HSPA6, HSPA8, HSPA9, HSPB1, HSPB2, HSPB8, HSPBAP1,
HSPBP1, HSPD1, HSPE1, HSPG2, HSPH1, HTATIP2, HTATSF1, HTR1D, HTR1E, HTR1F, HTR2A, HTR2B, HTR2C, HTR4, HTR7, HTRA1, HTRA2, HTRA3, HTT, HUNK, HUWE1, HYAL4, HYCC1, HYCC2, HYI,
HYLS1, I3L0A6, I3L0F6, I3L0H9, I3L2F9, IARS2, IBA57-DT, ICA1, ICA1L, ICAM5, ICE2, ICMT, ICOSLG, ID1, ID2, ID3, ID4, IDE, IDH2, IDH3A, IDH3B, IDH3G, IDNK, IDO1, IDUA,
IER3IP1, IER5, IFFO2, IFI16, IFI27, IFI30, IFI44, IFI6, IFIH1, IFIT1, IFITM1, IFNA1, IFNA10, IFNA13, IFNA14, IFNA16, IFNA17, IFNA2, IFNA21, IFNA4, IFNA5, IFNA6, IFNA7, IFNA8, IFNAR1,
IFNB1, IFNE, IFNG, IFNGR2, IFNLR1, IFRD1, IFT122, IFT140, IFT20, IFT38, IFT43, IFT54, IFT56, IFT57, IFT70A, IFT70B, IFT74, IFT88, IFTAP, IGBP1, IGDCC3, IGDCC4, IGF1R, IGF2, IGF2BP1,
IGF2BP2, IGF2BP2-AS1, IGF2BP3, IGFBP3, IGFBP5, IGFBP6, IGFBP7, IGFBPL1, IGSF1, IGSF10, IGSF11, IGSF22, IGSF23, IGSF6, IGSF9, IGSF9B, IHH, IK, IKBIP, IKBKB, IKBKE, IKBKG, IKZF2, IKZF3, IKZF4,
IL11RA, IL12RB2, IL13, IL13RA1, IL15, IL15RA, IL17RC, IL17RD, IL18, IL18R1, IL18RAP, IL1A, IL1R1, IL1R2, IL1RAPL1, IL1RN, IL2, IL20RA, IL21R, IL24, IL25, IL27, IL2RA, IL31, IL32,
IL33R, IL34, IL36A, IL36R, IL36RN, IL37, IL3RA, IL40, IL4I1, IL5, IL5RA, IL6, IL6ST, IL7, IL7R, IL9R, ILDR1, ILDR2, ILF2, ILF3, ILKAP, ILRUN, IMMP2L, IMMT, IMPA1,
IMPACT, IMPDH1, IMPDH2, INA, INAVA, INCA1, INCENP, INF2, ING1, ING2, ING4, ING5, INHA, INHBA, INHBB, INIP, INO80C, INO80E, INPP1, INPP4A, INPP4B, INPP5A, INPP5B, INPP5F, INPP5J,
INPPL1, INSIG2, INSM2, INSR, INSRR, INSYN2B, INTS10, INTS11, INTS12, INTS14, INTS15, INTS4, INTS5, INTS6, INTS6L, INTS8, INTU, IP6K1, IP6K2, IPMK, IPO13, IPO5, IPO7, IPO8, IPO9,
IQCB1, IQCC, IQCE, IQCH, IQCJ, IQCK, IQGAP1, IQGAP2, IQGAP3, IQSEC1, IQUB, IRAG1, IRAK1, IRAK1BP1, IRAK2, IRAK3, IRAK4, IREB2, IRF1, IRF2, IRF2BP1, IRF2BP2, IRF3, IRF4, IRF7,
IRF9, IRS1, IRS2, IRS4, IRX1, IRX6, ISCA2, ISCU, ISG15, ISG20L2, ISLR, ISM1, ISOC2, IST1, ISX, ISY1, ITCH, ITFG1, ITFG2, ITGA1, ITGA11, ITGA2, ITGA3, ITGA6, ITGA7,
ITGA9, ITGAD, ITGAV, ITGB1, ITGB3BP, ITGB4, ITGB5, ITGB6, ITGB7, ITGB8, ITIH1, ITIH3, ITIH5, ITIH6, ITLN1, ITM2A, ITM2B, ITPA, ITPK1, ITPKC, ITPR3, ITPRID1, ITPRIPL1, ITSN2, IVD,
IVL, IVNS1ABP, IWS1, IZUMO2, IZUMO3, JADE1, JADE3, JAG1, JAG2, JAK1, JAK2, JAKMIP1, JAKMIP3, JAM3, JAML, JARID2, JAZF1, JCAD, JDP2, JHY, JKAMP, JMJD1C, JMJD4, JMJD6, JMY,
JOSD1, JPH1, JPH2, JPH3, JPT1, JPT2, JSRP1, JTB, JUN, JUNB, JUND, JUP, KAAG1, KALRN, KANK1, KANK2, KANK4, KANSL1, KANSL1L, KANSL2, KARS1, KASH5, KAT2A, KAT2B, KAT5,
KAT6A, KAT6B, KAT7, KATNA1, KATNAL1, KATNAL2, KATNB1, KATNIP, KAZALD1, KAZN, KBTBD11, KBTBD13, KBTBD2, KBTBD3, KBTBD4, KBTBD6, KBTBD7, KBTBD8, KCMF1, KCNA1, KCNA10, KCNA2, KCNA4, KCNA5, KCNA6,
KCNAB2, KCNC1, KCNC2, KCNC3, KCNC4, KCND3, KCNE1, KCNE4, KCNE5, KCNF1, KCNG1, KCNG2, KCNH2, KCNH3, KCNH5, KCNH7, KCNIP1, KCNIP4, KCNJ1, KCNJ10, KCNJ11, KCNJ12, KCNJ13, KCNJ15, KCNJ16,
KCNJ2, KCNJ5, KCNJ5-AS1, KCNJ6, KCNJ8, KCNK1, KCNK16, KCNK6, KCNMB1, KCNMB2, KCNMB3, KCNN2, KCNN3, KCNN4, KCNQ1, KCNQ3, KCNS2, KCNT2, KCNV2, KCTD10, KCTD11, KCTD13, KCTD14, KCTD15, KCTD17,
KCTD18, KCTD19, KCTD20, KCTD9, KDELR1, KDELR2, KDF1, KDM1A, KDM1B, KDM2A, KDM3B, KDM4A, KDM4D, KDM4E, KDM5A, KDM5B, KDM5D, KDM6A, KDM6B, KDM7A, KDM8, KDSR, KEAP1, KEL, KERA,
KGD4, KHDC3L, KHDC4, KHDRBS1, KHDRBS3, KHSRP, KIAA0087, KIAA0232, KIAA0319, KIAA0319L, KIAA0513, KIAA0586, KIAA0753, KIAA0825, KIAA0930, KIAA1143, KIAA1191, KIAA1217, KIAA1328, KIAA1549, KIAA1549L, KIAA1586, KIAA1614, KIAA1671, KIAA1755,
KICS2, KIDINS220, KIF11, KIF12, KIF13A, KIF13B, KIF14, KIF15, KIF16B, KIF17, KIF18A, KIF18B, KIF1A, KIF1C, KIF20A, KIF20B, KIF21A, KIF21B, KIF22, KIF23, KIF24, KIF25, KIF26A, KIF26B, KIF27,
KIF2B, KIF2C, KIF3A, KIF4A, KIF4B, KIF5A, KIF5B, KIF6, KIF7, KIF9, KIFAP3, KIFBP, KIFC1, KIFC2, KIN, KIR3DX1, KIT, KLC1, KLC2, KLC3, KLC4, KLF14, KLF16, KLF17, KLF2,
KLF3, KLF4, KLF5, KLF6, KLF7, KLF9, KLHDC1, KLHDC10, KLHDC2, KLHDC4, KLHDC7B, KLHDC8A, KLHDC8B, KLHDC9, KLHL11, KLHL14, KLHL15, KLHL17, KLHL20, KLHL25, KLHL26, KLHL29, KLHL3, KLHL31, KLHL34,
KLHL35, KLHL36, KLHL38, KLHL4, KLHL41, KLHL5, KLHL6, KLHL7, KLHL8, KLK10, KLK12, KLK13, KLK5, KLK7, KLK8, KLK9, KLKB1, KLRB1, KLRG2, KM-PA-2, KMT2A, KMT5B, KMT5C, KNG1, KNL1,
KNOP1, KNSTRN, KNTC1, KPLCE, KPNA1, KPNA2, KPNA4, KPNA5, KPNA6, KPNA7, KPNB1, KPTN, KRABD1, KRABD2, KRAS, KRI1, KRR1, KRT1, KRT10, KRT13, KRT14, KRT15, KRT16, KRT17, KRT18,
KRT19, KRT20, KRT222, KRT23, KRT24, KRT31, KRT32, KRT33A, KRT33B, KRT34, KRT36, KRT37, KRT38, KRT4, KRT40, KRT5, KRT6A, KRT6B, KRT6C, KRT7, KRT75, KRT76, KRT77, KRT78, KRT79,
KRT8, KRT80, KRT83, KRT86, KRT9, KRTAP20-4, KRTAP21-3, KRTAP22-2, KRTAP23-1, KRTAP24-1, KRTAP27-1, KRTAP8-1, KRTDAP, KSR1, KSR2, KTI12, KTN1, KXD1, KY, KYAT1, KYAT3, L1CAM, L1TD1, L3MBTL3, L3MBTL4,
LACC1, LACTB, LACTB2, LAD1, LAGE3, LAMA1, LAMA3, LAMA4, LAMB1, LAMB2, LAMB3, LAMB4, LAMC1, LAMC2, LAMP1, LAMP2, LAMP5, LAMTOR1, LAMTOR2, LAMTOR3, LAMTOR4, LAMTOR5, LANCL1, LANCL3, LAPTM4A,
LAPTM4B, LAPTM5, LARGE1, LARP1, LARP4, LARP4B, LARP6, LARP7, LARS1, LARS2, LAS1L, LASP1, LATS1, LATS2, LAYN, LBH, LBP, LBX1, LCLAT1, LCMT2, LCN15, LCN2, LCN8, LCNL1, LCOR,
LCORL, LDAF1, LDAH, LDB1, LDB2, LDHA, LDHB, LDHD, LDLRAD2, LDLRAD4, LDOC1, LEF1, LELP1, LEMD1, LEMD2, LEMD3, LENEP, LENG9, LEO1, LEP, LETM1, LETM2, LEUTX, LGALS12, LGALS3,
LGALS3BP, LGALS7, LGALS9, LGALS9B, LGALS9C, LGALSL, LGI1, LGI3, LGI4, LGR4, LGR6, LGSN, LHFPL4, LHFPL6, LHPP, LHX1, LHX5, LHX6, LIF, LIFR, LIG1, LIG3, LIG4, LILRA4, LIMA1,
LIME1, LIMK1, LIMK2, LIMS1, LIN28A, LIN54, LIN7C, LINC01545, LINC01546, LINC01548, LINC01549, LINC01555, LINC01556, LINC01558, LINC01561, LINC01565, LINC01588, LINC01599, LINC01620, LINC02691, LINC02693, LINC02694, LINC02871, LINC02902, LINC02907,
LINC03042, LINC03122, LINGO2, LINS1, LIPC, LIPE, LIPH, LIPJ, LIPT1, LIPT2, LIX1, LKAAEAR1, LL0XNC01-19D8, LLGL1, LMAN1, LMAN1L, LMAN2L, LMBR1L, LMBRD2, LMCD1, LMF1, LMF2, LMLN, LMNA, LMNB1,
LMNTD1, LMNTD2, LMO4, LMO7, LMOD3, LMTK2, LMX1A, LNP1, LNPEP, LNPK, LNX2, LOC100128264, LOC100131514, LOC100132247, LOC100132731, LOC100288332, LOC100288336, LOC100288966, LOC100506127, LOC100652824, LOC100653515, LOC100996378, LOC100996643, LOC101059935, LOC101060440,
LOC152586, LOC388813, LOC389603, LOC400891, LOC728741, LOC728763, LOC729974, LOC81691, LOH12CR2, LONP1, LONP2, LONRF1, LOXL1, LOXL3, LPA, LPAR3, LPAR5, LPCAT1, LPCAT4, LPGAT1, LPIN1, LPIN2, LPP, LRBA, LRCH2,
LRCH4, LRFN1, LRFN2, LRFN3, LRG1, LRGUK, LRIG1, LRIG2, LRIG3, LRIT3, LRMDA, LRP12, LRP2BP, LRP4, LRP5, LRP5L, LRP6, LRPAP1, LRRC1, LRRC10, LRRC14, LRRC14B, LRRC15, LRRC17, LRRC18,
LRRC2, LRRC20, LRRC25, LRRC26, LRRC27, LRRC28, LRRC3, LRRC36, LRRC37B, LRRC39, LRRC42, LRRC43, LRRC45, LRRC46, LRRC47, LRRC49, LRRC4B, LRRC4C, LRRC52, LRRC53, LRRC55, LRRC56, LRRC57, LRRC59, LRRC61,
LRRC63, LRRC66, LRRC69, LRRC7, LRRC71, LRRC72, LRRC73, LRRC74A, LRRC75A, LRRC75B, LRRC8B, LRRC8C, LRRC8D, LRRC9, LRRCC1, LRRFIP1, LRRFIP2, LRRIQ1, LRRIQ3, LRRK1, LRRK2, LRRN3, LRRN4, LRRN4CL, LRRTM2,
LRRTM3, LRSAM1, LRWD1, LSG1, LSM11, LSM12, LSM14B, LSM4, LSM5, LSM6, LSMEM1, LSR, LSS, LST1, LTA4H, LTAP1, LTB4R2, LTBP1, LTBP4, LTBR, LTK, LTN1, LTV1, LUC7L2, LUC7L3,
LURAP1, LUZP1, LXN, LY6D, LY6G6D, LY6S-AS1, LY75-CD302, LY86, LYAR, LYG1, LYLDT1, LYNX1, LYPD1, LYPD2, LYPD3, LYPLAL1, LYSMD2, LYSMD3, LYSMD4, LZTS1, LZTS3, M1AP, M6PR, MAB21L3, MACC1,
MACF1, MACO1, MACROD1, MACROD2, MACROH2A1, MACROH2A2, MAD1L1, MAD2L2, MADD, MAF, MAF1, MAFB, MAFF, MAFG, MAG, MAGEA11, MAGEA4, MAGEB10, MAGEB16, MAGEB4, MAGEB5, MAGED2, MAGEE1, MAGEE2, MAGEH1,
MAGI3, MAGOH, MAGOHB, MAGT1, MAK, MAK16, MALL, MALRD1, MALSU1, MAMDC2, MAMDC4, MAML1, MAML2, MAML3, MAMSTR, MAN1A1, MAN1A2, MAN1B1, MAN2A1, MAN2A2, MAN2B1, MAN2C1, MANF, MANSC1, MAOA,
MAOB, MAP10, MAP1A, MAP1B, MAP1LC3B, MAP1LC3B2, MAP1S, MAP2, MAP2K1, MAP2K2, MAP2K3, MAP2K5, MAP2K6, MAP2K7, MAP3K1, MAP3K10, MAP3K11, MAP3K13, MAP3K15, MAP3K19, MAP3K2, MAP3K3, MAP3K4, MAP3K6, MAP3K8,
MAP4, MAP4K1, MAP4K2, MAP7, MAP7D2, MAP7D3, MAP9, MAPDA, MAPK1, MAPK11, MAPK12, MAPK13, MAPK14, MAPK15, MAPK1IP1L, MAPK3, MAPK4, MAPK6, MAPK7, MAPK8IP1, MAPK8IP2, MAPK8IP3, MAPK9, MAPKAP1, MAPKAPK5,
MAPKBP1, MAPRE1, MAPT, MARCHF10, MARCHF2, MARCHF4, MARCHF7, MARCHF8, MARCKS, MARCKSL1, MARF1, MARK3, MARK4, MARS1, MARVELD3, MAS1, MASP2, MAST1, MAST2, MAST3, MAST4, MAT2A, MAT2B, MATCAP1, MATCAP2,
MATK, MATR3, MAU2, MAVS, MAX, MAZ, MB, MB21D2, MBD1, MBD2, MBD3, MBD3L1, MBD3L2, MBD3L3, MBD3L4, MBD3L5, MBD4, MBD5, MBD6, MBLAC2, MBNL1, MBOAT2, MBTPS2, MCAM, MCC,
MCCC1, MCCC2, MCEE, MCF2, MCF2L, MCF2L2, MCFD2, MCHR1, MCIDAS, MCL1, MCM10, MCM2, MCM3, MCM3AP, MCM4, MCM5, MCM6, MCM7, MCM9, MCMBP, MCOLN1, MCOLN2, MCPH1, MCRIP1, MCRIP2,
MCRS1, MCU, MCUB, MDFIC, MDH1, MDH1B, MDH2, MDM2, MDM4, MDN1, MDP1, ME1, ME2, MEA1, MEAF6, MEAK7, MECP2, MECR, MED1, MED10, MED12, MED12L, MED15, MED16, MED19,
MED20, MED21, MED28, MED31, MED4, MED6, MED8, MEF2A, MEF2D, MEGF10, MEGF6, MEGF9, MEI1, MEIG1, MEIOB, MEIOC, MEIS1, MEIS2, MEIS3, MELK, MELTF, MEN1, MEOX1, MEPCE, MERTK,
MESD, MET, METAP1, METAP1D, METAP2, METRN, METTL1, METTL13, METTL14, METTL15, METTL18, METTL21A, METTL21C, METTL22, METTL24, METTL25B, METTL27, METTL6, METTL8, MEX3C, MEX3D, MFAP1, MFAP3, MFAP3L, MFF,
MFGE8, MFN1, MFN2, MFNG, MFRP, MFSD12, MFSD6, MFSD6L, MGA, MGAT2, MGAT3, MGAT4B, MGAT5, MGAT5B, MGLL, MGME1, MGP, MGRN1, MGST2, MIA2, MIA3, MIB1, MICAL1, MICAL2, MICALL1,
MICALL2, MICOS10, MICOS13, MICU1, MICU2, MICU3, MID2, MIDEAS, MIDN, MIEF1, MIEF2, MIER1, MIER2, MIF, MIF4GD, MIGA1, MIGA2, MIMS1, MIMS2, MINAR2, MINDY1, MINDY3, MINK1, MINPP1, MIOS,
MIPEP, MIPOL1, MIR1-1HG, MIR1915HG, MIR646HG, MIR9-1HG, MIS18A, MIS18BP1, MISO1, MITD1, MKI67, MKKS, MKNK2, MKRN1, MKRN2, MKRN3, MKS1, MKX, MLF1, MLF2, MLH1, MLLT1, MLLT10, MLLT11, MLLT3
